Organism: Caenorhabditis elegans
Source: WormEnrichr library GO Biological Process GeneRIF
Set type: genes linked to the term through PubMed papers that mention both

Genes (18):
- cfz-2 (Frizzled-2)
- dma-1 (LRRCT domain-containing protein)
- dsh-1 (DiSHevelled related)
- hst-3.1 (Sulfotransferase domain-containing protein)
- hst-3.2 (Sulfotransferase domain-containing protein)
- ire-1 (Serine/threonine-protein kinase;non-specific serine/threonine protein kinase)
- kal-1 (WAP-type 'four-disulfide core)
- kpc-1 (Furin-like protease kpc-1)
- lin-17 (Frizzled-4)
- lin-44 (Abnormal cell lineage protein 44)
- prkl-1 (LIM zinc-binding domain-containing protein)
- rab-10 (Ras-related protein Rab-10)
- rab-28 (Ras-related protein Rab-28)
- src-1 (Tyrosine protein-kinase src-1)
- sup-26 (RRM domain-containing protein)
- unc-116 (Kinesin heavy chain)
- unc-40 (Netrin receptor unc-40)
- vang-1 (Vang-like protein)

Gene list: regulation of dendrite morphogenesis (GO:0048814)
